sperm individualization (GO:0007291)
Homo sapiens, miEAA, GO Annotations indirect mature

microRNAs (45):
- hsa-miR-6506-5p
- hsa-miR-6516-5p
- hsa-miR-4728-5p
- hsa-miR-550b-2-5p
- hsa-miR-1227-3p
- hsa-miR-6778-3p
- hsa-miR-3689b-3p
- hsa-miR-3612
- hsa-miR-490-3p
- hsa-miR-1913
- hsa-miR-3689c
- hsa-miR-2467-3p
- hsa-miR-6785-5p
- hsa-miR-7106-5p
- hsa-miR-30b-3p
- hsa-miR-6511a-5p
- hsa-miR-1910-3p
- hsa-miR-4698
- hsa-miR-18a-3p
- hsa-miR-1273h-5p
- hsa-miR-7851-3p
- hsa-miR-1827
- hsa-miR-619-5p
- hsa-miR-3192-5p
- hsa-miR-650
- hsa-miR-150-5p
- hsa-miR-6499-3p
- hsa-miR-6780a-5p
- hsa-miR-1234-3p
- hsa-miR-6779-5p
- hsa-miR-4731-5p
- hsa-miR-6883-5p
- hsa-miR-3689a-3p
- hsa-miR-5589-5p
- hsa-miR-4257
- hsa-miR-6807-5p
- hsa-miR-455-3p
- hsa-miR-6799-5p
- hsa-miR-186-3p
- hsa-miR-7107-5p
- hsa-miR-149-3p
- hsa-miR-6086
- hsa-miR-377-5p
- hsa-miR-4707-3p
- hsa-miR-324-3p
